Set: GOBP_PYRIDINE_CONTAINING_COMPOUND_BIOSYNTHETIC_PROCESS
Species: Mus musculus
Database: MSigDB 2026.2.Mm, GO biological process
Description: pyridine-containing compound biosynthetic process
Exact source: GO:0072525

Members (25):
- Acmsd (amino carboxymuconate semialdehyde decarboxylase)
- Afmid (arylformamidase)
- Aspdh (aspartate dehydrogenase domain containing)
- G6pdx (glucose-6-phosphate dehydrogenase X-linked)
- Haao (3-hydroxyanthranilate 3,4-dioxygenase)
- Htt (huntingtin)
- Idh2 (isocitrate dehydrogenase 2 (NADP+), mitochondrial)
- Ido1 (indoleamine 2,3-dioxygenase 1)
- Ido2 (indoleamine 2,3-dioxygenase 2)
- Kmo (kynurenine 3-monooxygenase)
- Kynu (kynureninase)
- Nadk (NAD kinase)
- Nadsyn1 (NAD synthetase 1)
- Nampt (nicotinamide phosphoribosyltransferase)
- Naprt (nicotinate phosphoribosyltransferase)
- Nmnat1 (nicotinamide nucleotide adenylyltransferase 1)
- Nmnat2 (nicotinamide nucleotide adenylyltransferase 2)
- Nmnat3 (nicotinamide nucleotide adenylyltransferase 3)
- Nmrk1 (nicotinamide riboside kinase 1)
- Nmrk2 (nicotinamide riboside kinase 2)
- Pdxk (pyridoxal (pyridoxine, vitamin B6) kinase)
- Pnp (purine-nucleoside phosphorylase)
- Pnpo (pyridoxine 5'-phosphate oxidase)
- Qprt (quinolinate phosphoribosyltransferase)
- Slc25a51 (solute carrier family 25, member 51)
